# positive regulation of neuron migration

Organism: Homo sapiens
Source: Gene Ontology annotations
Aspect: biological process
Evidence codes: IBA biological aspect of ancestor; IDA direct assay; IEA electronic annotation; IMP mutant phenotype; ISS sequence or structural similarity

Any process that activates or increases the frequency, rate or extent of neuron migration.

Genes annotated directly (9):
- FLNA (filamin A): involved in, IEA
- MDK (midkine): involved in, IMP PMID:10212223
- NSMF (NMDA receptor synaptonuclear signaling and neuronal migration factor): involved in, IMP PMID:20025934; IBA
- PLAA (phospholipase A2 activating protein): involved in, ISS; IBA; IEA
- SEMA6A (semaphorin 6A): involved in, IBA
- SHTN1 (shootin 1): involved in, IDA PMID:23864681; IBA; IEA
- SRGAP2C (SLIT-ROBO Rho GTPase activating protein 2C): involved in, IDA PMID:22559944
- TBC1D24 (TBC1 domain family member 24): involved in, IEA
- WDR62 (WD repeat domain 62): involved in, IEA

Genes annotated directly: involved in, ISS; IEA (7):
- ADAT2 (adenosine deaminase tRNA specific 2)
- ARHGEF2 (Rho/Rac guanine nucleotide exchange factor 2)
- DAB2IP (DAB2 interacting protein)
- KIF20B (kinesin family member 20B)
- NIPBL (NIPBL cohesin loading factor)
- RAPGEF2 (Rap guanine nucleotide exchange factor 2)
- ZNF609 (zinc finger protein 609)

Further genes annotated to more specific terms (1):
- RELN (reelin)

Identifier: GO:2001224
Synonyms: positive regulation of neuron chemotaxis; positive regulation of neuronal migration
Parent terms: is a positive regulation of cell migration; is a regulation of neuron migration
Regulates: positively regulates neuron migration
Child terms with annotated genes: positive regulation of motor neuron migration (1)
